X-linked thrombophilia due to factor IX defect
Rattus norvegicus, Rat Genome Database disease ontology annotations

A thrombophilia characterized by normal levels of F9 antigen, but very high levels of F9 activity that has material basis in hemizygous gain of function mutation in F9 on chromosome Xq27.1.

Identifier: DOID:0111899
Synonyms: THPH8; THROMBOPHILIA, X-LINKED, DUE TO FACTOR 9 DEFECT
Parent terms: is a X-linked monogenic disease; is a thrombophilia
Evidence codes: ISO sequence orthology

Genes annotated directly (1):
- F9 (coagulation factor IX): ISO from CTD; ISO from OMIM; ISO from ClinVar PMID:10094553
